Gene set: hsa-miR-548q
Species: Homo sapiens
Database: Harmonizome dataset TargetScan Predicted Nonconserved microRNA Targets
Link: http://www.targetscan.org/cgi-bin/targetscan/vert_70/targetscan.cgi?mirg=hsa-miR-548q
Set type: microRNA
Association: target gene-microRNA associations predicted using nonconserved miRNA seed sequences
Measurement: association by computational motif search

Genes (400):
CHRNA4, MMUT, FBXO22, CCN2, LAMP5, KRABD5, LOC100505478, METAP1, HOXA9, ASB16-AS1, TGOLN2, TSEN2, S100A7A, RARRES1, BOLA1, ELK4, SEC61A2, MERTK, GPLD1, MATCAP2, KPNA5, CLIP1, AKR1B15, SHPK, TXNRD3,
PRLHR, GPR19, CDAN1, DBNDD2, TOMM34, PLCB4, SNX18, ISX, XPNPEP1, ENOSF1, ADCY7, KIAA1549L, MME, ZSCAN12, CBX2, ZNF544, HECA, CCDC180, XKR6, VDAC1, C4orf46, RRP12, ACACB, OPN1MW, SSC4D,
NUP62, PIP5K1B, ARHGEF10, SNRNP200, EPB41L2, MOCS1, ARHGAP32, BEST3, PDS5B, BIRC5, EVL, PLAUR, CYP27C1, RRAGD, MTCH2, FUBP3, ARHGAP40, BTN2A1, MCOLN3, PML, ODR4, DNAH8, BTD, EXT1, SYNDIG1,
SLC46A1, ST6GALNAC6, NRIP3, DBF4B, IFIT1B, WDR20, SH2D1B, ITGA5, ZNF197, SNTB1, DIPK2B, RFT1, MCRS1, SPARC, NNT, NDUFB5, DIPK1A, PKN2, MTSS2, RDH12, POTEG, POTEH, ATG2B, PAQR3, STKLD1,
VPS35, NIPA1, KIAA1549, RASD2, GAPT, CCL19, ENTPD5, KCNK6, LHFPL4, MALT1, KLF5, BCAN, ZNF781, PBOV1, SEPTIN7, ADM2, PPP1R3G, TREH, TBC1D4, PTMS, FBLIM1, SMTNL1, FGF6, CCDC191, KLK3,
ADHFE1, SLC75A1, SERTM1, STX1B, MOSMO, SFRP4, STK33, PCDH18, ANKRD54, BDKRB2, ZBTB38, SNX3, ATG12, GPC4, BTN2A2, ZNF594, RIN3, GJD3, PHLDA1, HSBP1L1, CXCL11, LDB2, INSC, CHLSN, FAAP24,
CCDC8, HROB, LPIN3, CLIC4, SLC1A3, PRKCB, UBE2J2, PALS1, ZNF619, USP11, GIT2, SPARCL1, OPN3, NSD1, DCANP1, SLC35F3, CDH23, MCM3, CDH8, NOS3, EHBP1, TMEM119, TMEM156, USH1G, YPEL5,
PAN3, MCUR1, SPRY4, ZNF721, RNF38, TRIQK, MDM2, ACTBL2, DTNA, PABIR3, ITGB3BP, RSKR, CEP55, ZNF19, HSD17B12, FAM163A, SLC71A2, NMRAL1, RGPD1, MAPK1, CMTM4, CALB1, MAP3K8, NABP1, TMEM221,
PISD, SLC24A2, CCNJ, BICDL1, KCNIP4, CDK1, TIMELESS, DRC3, LAMC3, ITK, ASCC2, KCNK1, STAB2, EVI2A, SRD5A2, SYNE4, TRIM9, ARFIP2, STUM, DBH, UPF3B, CACNG8, SSH1, STMN4, POTEM,
ADORA2A, RPL22L1, GPR83, SUPT7L, GJA1, ITPKC, CACNG4, COMMD8, ZBTB11, RCBTB2, SH3BGRL2, SEPTIN8, ZNF668, RNF150, AKT3, LENG8, ADGRG5, UNC93A, PDPN, MUC13, ILDR1, AQP9, CXCR6, ZMIZ1, XYLT1,
ELAPOR2, ANKS1B, FCF1, ZNF230, TRIP11, DAZ3, DAZ2, TOMM20, SLC66A1LP, DAZ1, DAZ4, NAB2, PPFIBP2, CMPK2, BCAP29, ADGRB1, USH2A, SLC25A23, TIFAB, NTRK3, FAAH2, ABCB11, FBXL20, SMIM17, ADD2,
B4GALNT1, PTPRT, SIRPB1, RPS20, EIF5, VSIR, BNC1, NAPB, MED12, ATP10B, MRM3, THEMIS2, BAG1, KLF17, ATXN10, TMPO, WNT2B, GTF2B, FAM222A, RPL7L1, PTGIS, SVIL, ENTPD4, PMM1, TMEM139,
CLOCK, ANP32A, CAMKK1, SLC38A12, PPP1R17, CIAPIN1, HCFC2, SACK1F, BLVRA, PPARGC1A, LSM1, POLR1A, WNT5A, RIMBP2, LMO4, FLT4, CA3, ABCC5, FEM1C, GOSR2, SLC39A14, SMAP1, TJAP1, PGAP2, ZNF862,
KPLCE, NUDT16, BRIX1, MIER3, ARL8B, FFAR4, TPX2, WWOX, URB1, GNL3L, YWHAB, TAF1D, FOXC1, ASTN2, SUN1, KANK2, BNIP1, ASPHD2, MIMS1, GALM, ANXA6, DACT1, STX4, TSPAN11, ZNF655,
VIT, VWA8, EPB41, SCN3B, ZNF608, FAM120AOS, TRIM31, NINJ1, PLIN4, ANGPT2, PGCKA1, ERGIC1, PRKCD, PLP1, DHODH, SLC13A3, TLR6, SLCO2A1, DIO1, TNRC6C, ANKS1A, TPK1, FBLN1, KSR1, RABL2B,
EIF4B, TESMIN, VAC14, UBE2V2, RABL2A, LPIN2, CLEC4M, LINC02693, SPRN, LIMD2, CHD5, KNCN, COL25A1, CBY1, DNAI4, CFAP91, UBR4, GATD1, ACSL3, EFHD2, STRADB, PARP12, FIBCD1, PCDHB13, FNDC1
